congenital generalized lipodystrophy type 2
Homo sapiens, GenCC gene-disease validity submissions

Identifier: MONDO:0010020

Genes (1):
- BSCL2 (BSCL2 lipid droplet biogenesis associated, seipin): strong (autosomal recessive, Genomics England PanelApp); strong (autosomal recessive, Labcorp Genetics (formerly Invitae)) PMID:11479539 PMID:12362029; definitive (autosomal recessive, G2P) PMID:11479539; supportive (autosomal recessive, Orphanet) PMID:20301391
